3-methylglutaconic aciduria type 7b
Rattus norvegicus, Alliance of Genome Resources disease annotations

A 3-methylglutaconic aciduria that has material basis in homozygous or compound heterozygous loss-of-function mutations in the CLPB gene on chromosome 11q13.4.

Identifier: DOID:0081134
Synonyms: 3-methylglutaconic aciduria, type VIIB; 3-methylglutaconic aciduria, type VIIB, autosomal recessive; 3-methylglutaconic aciduria with cataracts, neurologic involvement and neutropenia; MEGCANN; MGCA7B
Parent terms: is a autosomal recessive disease; is a 3-methylglutaconic aciduria type 7
Evidence codes: IEA electronic annotation

Associated genes (1):
- Clpb (ClpB family mitochondrial disaggregase): implicated via orthology, IEA based on CLPB (Hsa)
